# Uterine Corpus Carcinosarcoma

Organism: Homo sapiens
Source: Enrichr library DisGeNET
Set type: genes associated with a disease
Resource: https://www.disgenet.org

Genes (14):
XRCC2, TP53, VEGFA, SOX9, FLOT2, TGFB1, SNAI2, NES, SOX4, PROM1, ERBB2, DICER1, EGFR, SMAD2
